Organism: Homo sapiens
Source: Harmonizome dataset DisGeNET Gene-Phenotype Associations
Set type: phenotype
Association: gene-phenotype associations curated from genetic association studies
Measurement: genetic association by data aggregation from genome-wide association and other genetic association studies

Genes (17):
- CTC1 (CST telomere replication complex component 1)
- DKC1 (dyskerin pseudouridine synthase 1)
- LYST (lysosomal trafficking regulator)
- MYO5A (myosin VA)
- NHP2 (NHP2 ribonucleoprotein)
- NOP10 (NOP10 ribonucleoprotein)
- PADI3 (peptidyl arginine deiminase 3)
- PARN (poly(A)-specific ribonuclease)
- PAX3 (paired box 3)
- PMPCA (peptidase, mitochondrial processing subunit alpha)
- RTEL1 (regulator of telomere elongation helicase 1)
- TERT (telomerase reverse transcriptase)
- TGM3 (transglutaminase 3)
- TINF2 (TERF1 interacting nuclear factor 2)
- TYR (tyrosinase)
- USB1 (U6 snRNA biogenesis phosphodiesterase 1)
- WRAP53 (WD repeat containing antisense to TP53)

Gene list: White Hair
Hypopigmented hair that appears white. (Human Phenotype Ontology, HP_0011364)
Link: https://www.disgenet.org/browser/0/1/0/C0239804
